ZEB1 (part 3 of 3)
Homo sapiens, Harmonizome dataset ENCODE Transcription Factor Targets

zinc finger E-box binding homeobox 1. This gene encodes a zinc finger transcription factor. The encoded protein likely plays a role in transcriptional repression of interleukin 2. Mutations in this gene have been associated with posterior polymorphous corneal dystrophy-3 and late-onset Fuchs endothelial corneal dystrophy. Alternatively spliced transcript variants encoding different isoforms have been described.[provided by RefSeq, Mar 2010] (NCBI Entrez Gene Database, 6935)

Link: http://www.ncbi.nlm.nih.gov/gene/6935
Set type: transcription factor
Association: target gene-transcription factor associations by binding of transcription factor near transcription start site of gene
Measurement: transcription factor DNA-binding by ChIP-seq

Genes, continued:
MIR9-1 SHLD2 PRDX5 RO60 GOLGB1 RANGAP1 LENG8 HAX1 GSE1 EIF4B TGFBRAP1 ATP9A PDCD5 EPHX3 H2BC10 MBLAC2 ZSWIM4 SEC62 PYCR1 RCHY1 AGFG2 RPP14 RPL30 TTK HDLBP
CSF3 MEF2D TUBB6 PAPOLG NUP43 RNF152 TMTC2 ZC3H8 ZSWIM7 NECTIN2 PHACTR4 RAB1A DPCD RPS20 ZNF511 MIRLET7I IMPACT DHODH EEF1G ATMIN DCXR PA2G4 KSR2 ENO3 ALMS1
DNAH10 ATOSB BMP2K GNGT2 KIAA0040 MCUR1 MCMBP TCP11L1 POLDIP2 CCM2 GDE1 TRAFD1 MIR1469 EXOSC9 TBKBP1 PTCD2 ARMH1 UBE4A FGF19 EFHD2 UBE2H THAP4 SGTB GTF2F2 GALNT6
EEF1AKMT2 LYSMD3 TBC1D2 ENPP4 CDK9 ESCO1 CDC14B METTL8 UQCC6 IMPDH2 ATF7 SRXN1 NEDD9 GPR150 FADD RTEL1-TNFRSF6B LAMP1 BTF3L4 IL17D ZNF473 ZNHIT3 INSIG1 GPT2 EMC9 MIR4658
TMEM183A AGBL5 MT1F LITAF PKNOX1 SPACA9 C17orf107 SNORD59A POLR1H ARL14EP SLC10A7 ZNF318 OTUB1 KCTD18 SLC25A46 VPS45 CRADD FADS3 AIDA TBL3 SLC35D4 KCNG3 MIGA2 SUPT5H SPIDR
FAM131A TMC6 PAQR8 TECPR1 CAPN15 SYTL1 MIOS HNRNPH3 GORAB HECTD4 ASXL2 ANAPC1 TOMM22 OGDHL XRRA1 WDR18 MTFR1L GTPBP8 DSCC1 JUNB SHTN1 EDF1 RRN3 LOC284837 YBX2
DVL1 MXD3 SLC38A1 PAF1 GUSBP1 PIM3 LOX SFSWAP C1orf216 ZNF34 GCA KLHDC4 MICU3 TATDN1 ANKRD40 GNG8 SLC17A2 MOCS2 SLC43A3 PRPF38B TWNK LTA4H TMEM128 ESRRA TXNL4A
ZEB1 UNC50 ADGRL1 ACAA1 BPNT2 ERV3-1 ZHX1 MIR3150A PNPLA4 KCNIP2 L3MBTL4 CREBL2 ADGRG1 RHBDD2 SLC60A2 MCCC2 MMP15 HES1 ARL3 CR1 LOC100129518 GTF3C4 SEC22C PHF10 FRMD5
WDR83OS VCPKMT ZNF271P GLB1 LOC643770 FBXL8 CLCN7 SEC11A ORC2 FER RPS5 GLMN PABPC4 UHMK1 INO80C DRG2 CAPNS1 H1-10-AS1 SRSF5 ZNF225 GPR107 SRA1 SNHG15 FAM133B RHOD
GDAP2 ZRANB2 UBXN2A ATXN2 DDX51 PHF13 NFKBIL1 MTX2 PMS1 SEL1L3 B3GNT7 SLC39A3 FAM8A1 STX11 TMEM127 MAN1A1 USP14 MUTYH PLEKHB2 IDH2 B3GNT4 COX7A2 HSPA4L WWOX BSPRY
TBC1D32 LOC100287042 CDK19 ZNF565 MIR3689D1 ZCWPW1 ARHGEF39 OSBPL11 PLCB3 SGSM2 G6PC3 TATDN3 VAPA SCARNA17 AHCYL1 VPS4B ABCD1 CAPRIN1 DDX31 DGCR2 STIM1 TMEM72-AS1 SETD7 UVRAG RCAN1
NSUN5 LAMP3 NFYC DDX1 SELENOV REEP5 MAPKAP1 RPS6KC1 CENPT LOC100268168 SNORD28 IL27RA POLA1 TXNDC17 DENND3 TBC1D8B PFKP FLJ42102 THOC7 LMNB2 RASA4CP CUX1 MRPL18 GCLM B4GALT6
LONP2 LTC4S APOA1 CIDECP1 TXNDC12 PLXNB3 SFXN3 MRPL22 CHEK2 LMNB1 CAMK1D RAB10 SNORA60 UBQLN1 ATG4D MIR1915HG GFM1 MEST TMEM52 PGBD4 PDE5A MIR4795 ZCCHC24 NBPF1 DPH3
OCEL1 PIGT CCDC12 PHTF1 C2orf42 NUDCD1 EOMES TERC URB1 SERP1 COQ4 PTMS TNFSF12-TNFSF13 TUBB2B COX16 SURF2 DSC2 RHBG ING3 EWSR1 MAD2L1 CCL15 MIR4687 SGPP1 ARL13B
TBC1D24 ALKBH3 ARHGEF7 VPS36 FAF1 LIMS1 SMG7-AS1 GIMAP8 MZT2A SIGIRR FAM86FP SP9 SLC25A3 MKLN1 TOMM7 SAR1B EEFSEC MIB2 COPA LOC554206 FMNL3 OCIAD1 DNPEP MTARC1 ZNF562
ATP2A3 PTMA UBE2L3 PACRGL GALNT7 PPM1B FXR1 C8orf33 MRPL40 DBI FBXO17 EXD3 PLEK AGGF1 FBXL6 CCDC83 HEXD GAD1 C5orf34 GFRA3 HEYL CAT IL12A RAB17 CUEDC1
ABITRAM RDH14 RAB38 QTMAN EMC10 CARNMT1 TCL1A KIAA0232 METTL25B UNC13D PCMT1 MTFR2 RPRD1A SOX9 CBFA2T2 TSR3 C8orf44 ESD LIM2 KCTD16 TRMT11 CCNL1 MYH7B MAPK14 RPL36
COA1 RUSF1 BEND3 ZBBX HSPBAP1 TRIM25 DMAC2 DYRK1B ZNF529 ABRACL SPSB2 CCL25 NPC1 DOCK2 ZBP1 DOC2GP GATM LINC00235 NR4A2 COTL1 TPI1P2 RPE DNAJB14 MYEF2 SELPLG
GMIP GMPPA MAPK1IP1L METAP2 NIPA1 RNF38 C8orf44-SGK3 SKIC3 GLS2 FBXW4 SH3GLB1 PRKAR1A TIPIN KLHL7 NACAD NOP53 SLC7A5P2 FBXL19 CLYBL PRDM10 AP3M2 RAD51D MMS22L ZFX CNOT6
OXCT1 AMPD3 ACYP2 COX8A MPV17 C2orf68 TMEM80 CDC42EP3 RFC1 RFXANK ANKEF1 NSA2 ADGRV1 SAV1 SACK1H GPN2 CALCOCO2 SLC25A10 RAB29 ZNF770 PSMD14 CABP1 HMGXB3 ECE2 POLL
ULK4 SRRD LDHA SS18 ITGB2 AAAS LOC285484 DENND4A PEPD GAPVD1 TUBA1A NTRK1 KLHL32 CAMSAP3 CLOCK ZBTB6 AK3 RGS14 HADH NR6A1 LOC100505549 NUDT1 SLC35F5 DHX29 RNF7
PTPN11 UBE2J1 TBK1 FYB2 ISG15 HSPH1 DCLRE1C PPP1CC SPATA12 HACL2 RPS10-NUDT3 ADISSP CENPM CASKIN2 CHRNA5 EVL IFNAR2 CANX XRCC6 MRPL55 ADAP2 PIGS RBPJ SNRPD1 AKAP10
DMAP1 EXT1 BPGM RNF19A DUSP22 PAK4 RTF2 SLC10A3 ZNF572 EHD1 TXLNG GRN ZNF605 PMPCB SETBP1 ZNF37A SUCLG2 WNT2B SPRING1 GLDC KIAA1143 PLEKHA8 LINC01816 MED16 EEA1
CSTPP1 SUPT3H ZNF518A LOC100507501 FUBP3 NUBP1 CBX3P2 WDR12 LOC285847 TBCE OAZ2 SNAP25 ZNF227 ACTL10 BICDL1 AGO3 KCTD11 PUM3 MRPS34 NEURL2 HSPBP1 PPM1J PEF1 PPM1D SEMA6A
NDUFAF5 CEMIP2 ATP9B VCF1 MYO5B KLHL6 ITPKA FAM241A DANCR BPTF PRPF38A ENTPD4 SP2 C1RL MPST MRE11 MCM8 MAST3 TMSB4X RAN IVD SYNPO2L FZD6 ERCC6L2 ACTR8
ICA1L RALGDS HDDC3 SGSM3 H2BC21 BMP1 BRI3BP NDUFS3 CNOT6L TMEM44 DSTYK LMNTD2 MCOLN1 RAB22A SPECC1L STIP1 DNA2 PURB PABPC1 CEBPB TVP23B SNORA9 COMMD6 SGMS1 LOC284080
OSBPL3 EPHB1 YIPF3 PTBP3 CHSY1 TRA2A SCNN1B GSTO2 TTC4 MIXL1 NABP2 CHCHD1 KCNJ11 C2CD5 COA8 KDSR CBFA2T3 HSPA1L MRPL41 PIAS2 CHRNE RNF123 SLC16A13 LINC00467 TYMS
WWP1 NUS1 PLA2G15 DSN1 CCDC88C CDC27 RAET1K DENND1C INTS7 LOC113230 KCNJ2 DCUN1D5 RBP5 RPL5 STARD4 TMEM65 ULK2 BLOC1S5 NPDC1 MRTFA DDX59 RUBCNL FBXO6 GOT2 NOTUM
GPAA1 NEURL1 SDAD1 CCDC86 TMEM95 FBXO3 RASGRP1 WEE1 RAB27A FGF9 RPL26L1 YJU2B SLC25A23 SOX30 RNASEH2C RPS6KB1 MAFF ZNF77 ADAM6 CWC27 YEATS4 DGKE PCYOX1 ACTR3 DNAJC9-AS1
ANXA2 DIS3L2 MOB3A NCLN MRPL39 RNF25 MTMR8 TCOF1 ABR FBXL13 MFN1 SNORD58A RNF138P1 LOC440600 PMVK CHST2 SNTA1 MLLT11 JUND HARS2 RNF213 STAM2 KANSL3 CYB561 CSNK2A1
AOPEP TRMT61A SIK1 GARIN5A AKTIP ABRAXAS2 DHTKD1 CITED2 SCFD2 DISC1 MAPKBP1 TASP1 FTSJ1 SH3GLB2 NOP16 DNAH14 ARL2-SNX15 FANCE SCAF1 RHOBTB2 TMEM37 MIR4322 UBE2E3 FAM151B DHX35
RBIS PDCD6IP ANGPTL6 SYPL1 CHRNA4 DBNL MARCHF3 PHLPP1 WDR33 LOC283335 DNM1 SYNJ2BP-COX16 PSENEN KLHL36 FMNL1 ANAPC7 ITGA4 ARF5 SSNA1 NT5DC2 LRRC14 PARP2 PAXX NEDD8 DNMBP
GARS1 TPM4 DUSP18 MIR375 MX1 RNF167 PTPRN2 NADK2 EPAS1 GYS1 DTD1 FANCC PAIP2B TGIF2-RAB5IF SLC71A1 BNIP1 DHRS7B IL10RB ABHD17A GPR108 SPTY2D1 CNR2 SYNM FPGS MYD88
ZNF786 DCPS MAFK RUNDC3A MAP9 RDM1 CRB3 ADGRG5 TPGS1 PRPF39 CD164L2 ATRNL1 SUB1 ERCC6L ZFP36L2 BCL2L10 MBOAT1 TSC2 MCRIP2 BNIP3L FBXO10 TMEM115 UPP1 DZIP3 WDR76
HMGN4 MIR200C LOC644656 MCUB MIR3655 POLR2B NME1-NME2 SMIM19 NAPSB IRF2BP2 CD160 SURF4 COMMD8 TAB1 LOC100506804 LOC100131655 SAPCD2 UCHL1 DDX49 CISD2 GABPB1 MTURN THYN1 ENOPH1 DAP
FBXL15 ATP8B3 SACK1E SRP54 PMS2P4 ACADSB ABCC4 MIR3684 PCMTD1 PTCD1 ANKHD1-EIF4EBP3 TACO1 UBXN1 PPP1R12A MRM1 NTHL1 STRN4 ARB2BP BTBD6 LACTB UIMC1 TSSK6 DAZAP2 CNST ZNF84
ANKZF1 ARTN MTERF4 C12orf57 TDP1 TTC3 PPP2CA OSCAR KIF23 PLXNB1 ZNF430 DYNLT2B RNF141 VCAN STRADA MLF2 WDR35 CALU SPOCK2 PEX26 DKKL1 MIR345 FLJ42351 EPB41L4B ADAM17
TAF13 CMTR1 WDR5B MIR4530 ATP5PF ARHGAP45 TMEM70 RRAS LOC100507634 NIBAN1 KCTD17 MAP3K12 SPAG4 ZNF700 SLAIN2 PRLR RANBP9 LPIN3 VPS33A DISP3 NOP2 FOXJ2 PIMREG CRLS1 ZC3H7B
DYNLT1 ZFP3 SAMM50 OSBPL10 EFR3A OTULIN IGF1 WDR31 MRPL4 MIR3188 TAF12 FAM81A VPS13B TRIP12 LOC727710 FAM218A HMCES NEK1 ZFYVE27 ITPR2 TBC1D2B LOC100506207 MCFD2 EXOG PDCD2L
POLR3G BBS2 KIF5B BTBD1 EXOSC1 RELA RAD1 ZNF35 ATP13A2 ZNF496 HOMER1 TOMM40L DNAJB9 NDUFAF3 HDHD5-AS1 LRRC8E BST2 SYT5 CDK2AP2 GIT2 AP3D1 CTSB WDR59 SMCHD1 MAFG
MIR210HG RTKN NAA50 MRM2 SPATA24 SRRM2 PASK SOWAHD PTGS2 DPAGT1 RCSD1 NEIL3 B3GNT1 TSPAN15 KIF11 GEMIN5 TAS1R1 PSME1 NSUN3 NDUFAF8 MTA1 OGFOD2 RGL3 E2F8 UQCC4
ADPRS ZNF480 LRP5 CARD8-AS1 SAMD4B KLHL11 B3GNT2 RELCH ANKRD36 BRWD1 LLGL2 AGL MAP3K3 SUPT20H TESC RPS2 SUV39H2 PSD4 MIR7-3HG ITFG1 DYNC1LI2 MNAT1 CERS6 CIAO1 CFD
WHAMMP2 DMXL1 SAMD15 ZNF512B EXOSC7 ZNF593 CNOT9 PIP4P2 POLR2L GRHL1 ODF2L RICTOR PGM2 H2BC8 C19orf47 ZNF92 CRELD2 NCCRP1 CYBA CENPK SMIM12 ZNF607 ZSCAN2 LINC03033 PLCG2
MYO19 CTNNB1 URGCP TMEM59 PFN4 TRAPPC2L HNRNPA2B1 RABEP2 LOC150776 ABI3 LDLRAP1 TSPOAP1 PDCD6 RERE RAD51AP2 ORC6 DLG4 HOXB7 IK DDX42 CNP ACOT4 MARCKSL1 ATOSA NPHP1
MEAK7 LOC554223 VPS28 RPS28 PPT1 CUL3 IRS1 ZFC3H1 APIP STX10 FASN ZNF24 VPS13C IVL SLC19A1 MIR3651 DNAJC5 VGLL4 CCDC9 FLAD1 ZNF525 ANXA5 PM20D2 CBX6 AVL9
PHLDA2 HERC4 DGKI GRK3 ZNF133 GTF2I ZNF821 ATAD1 POLR1A RRP7BP FDFT1 PTEN HEG1 CCDC38 SYNGR3 GTF2H3 ADAM15 FAM241B TRMT1 STOX1 SMTN SIK2 PPAN TMEM39A MISP
COPS7B EPB41 FUT5 SNORD61 ICE2 JPT2 AFF1 NET1 PBXIP1 CEP89 S100PBP GTPBP3 ARF3 RESF1 ENKUR ING1 RALY PIGY MPND HACL1 SPPL2B CD244 CNIH4 NUDT18 PHKB
ST7L RPS11 ATP5MC1 ZNG1A GRK2 CAPN10 UBE2V2 DAD1 TICAM1 ACAD9 IDE C2orf15 ARHGEF2 DHRS7 PSMA5 TRMO POGLUT2 PON2 RAB2A IKBKB RBM48 MAP1LC3B CCDC159 KLF16 DNM1L
RHOV TPD52 CA5BP1 HYOU1 CALHM2 DLG5 LIF DCTN6 BAG2 AFMID YIPF2 ESPN CRIPTO CCDC24 UQCR10 PERP VPS37B PALD1 KRAS INPP5B LOC153684 F2RL1 RAB18 ZNF268 SCAF8
SERPINB9 NXPH4 ENO4 SAA2-SAA4 NIPSNAP2 SNTB2 ACP5 TGFA PPDPF SEPTIN1 POU2AF1 XKR8 MIMS2 PXMP2 NCSTN VMAC EIF2B4 CCT4 CEACAM16 PRKAA1 NFATC3 BOD1L1 ECHDC2 COMMD2 ZNF45
EVC2 AQP3 MB21D2 YPEL3 ZNF710 MIR155HG CAPN1 SLC1A5 CYREN ARHGAP22 MIR4526 LZTS2 ZMYM3 CLN5 GINS3 ZNF292 DTWD1 CDS1 TMEM82 ARPC3 ARSB WRAP73 FOSL2 VBP1 CYP51A1
PDCD2 SP100 LYRM9 AP1S3 STK11IP ZNF707 SND1 ASB3 MZB1 SMU1 PRADC1 ASB2 MDH2 RNF113A MESP2 ANO9 FAM221A ZBTB4 MSH3 MYRF-AS1 USP10 PTGR2 KIF21B GRPEL2 ACBD7
SLC48A1 VPS16 C16orf46 TFDP1 ZKSCAN2 PICK1 SLC2A6 CHST11 ZNF71 NACC1 TUBD1 FBXL9P ANKRD33B UBE2W MND1 ZNF236 MIR4754 RASSF7 TRIM62 USP25 POMT1 TCTA CEP104 ANKS3 MINDY1
PRXL2A DOCK9 RIMOC1 BBS9 SERPINH1 SGPL1 GLOD4 GIPC2 IFT25 WWC3 OMA1 CISD3 VTA1 ELMOD3 LOC399815 ATP6V1A TAF15 ATP6V1G2 TAF11 ADAM9 RABAC1 CENPN GLOD5 CFL1P1 FGF8
UBB CHD1L ZNF260 H1-3 ULK1 DLL1 MXD4 PPIB TOMM70 NLRP2 STAT6 ASAH1 LRRK1 TNFRSF13B ZC3HAV1 UBFD1 FRG1 IRAK2 TMEM170B VDR ARCN1 XPO5 MT2A CNPY2 PER3
ITPKC NUMA1 TRAPPC14 PRPSAP1 GNB1L HSD11B1L TRIAP1 VASH2 PSMG1 LLPH C11orf24 TMEM203 MYO1E JPX MSH2 ANAPC2 SLC27A3 EPHA6 PSMC4 PRMT2IP TRAPPC8 PILRB SPRYD7 EIF3F TXNDC15
FBXL18 PEX7 MIR17HG GPR55 THSD1P1 TFCP2 FIZ1 GPR119 BCL2L2 IRS2 FAM78A IDI1 PLCG1 PPP4C SMC2 SP140L NFAT5 MIR3913-1 VANGL1 EIF6 H2AC17 PDCD1 SLC25A36 IGSF9B DGAT2
ICE1 ZNF777 ADPGK ATP5F1D LSM4 CBX1 RIF1 PDCD1LG2 NAPG TCEAL8 TMEM208 SS18L1 SIRT1 EXOC2 FBXO46 MOB2 MAPK8IP3 TIMM21 MELTF CLTCL1 APOBR ZDHHC21 PPP1R13B RAI1 IRF9
NIPA2 LRWD1 HAPLN3 POLR2G ZMYND15 PAX5 MIR3191 TMED7-TICAM2 GTSE1-DT PARK7 SLC4A8 DBNDD2 ERP44 SQLE BAD FBXO16 MBNL3 SLC7A7 UBAP2L PFN3 BRAP TBC1D25 LINC00526 KDM6A GJA3
MAP3K4 SRSF12 MIEF1 COX14 PKN3 PHTF2 PEX39 USP6NL H2BC4 ABCC5 OSBP SCAMP2 ZNF267 TNRC6A PXYLP1 LDB1 DTNBP1 ZDHHC16 HCG4 TRERF1 RHBDD3 TNNI2 TIGD5 USP24 H4C8
PARM1 MFSD1 RAB34 SLBP ETV3 CILK1 CNOT4 R3HCC1 ENDOV CPNE4 GABPA UBE2S ATXN2L COPG2 THRAP3 FBXO22 TLCD3A GPR3 RASGRP4 STRADB MGC72080 DR1 COCH SLC35A4 TWF2
EFNA3 PIGM TBX6 MYBL1 PRKAR1B CLTB MRPL43 OGA GATC SNORD50A LPAR2 DDX21 ZNF252P-AS1 COG6 PDE4A LYN KIAA0586 PLEKHG6 IFT70B FBXO4 FAAP100 IFT38 CCDC102A CCDC97 TMEM230
TYW2 POLE4 SNORA57 BORCS5 ACTL6A C18ORF21 ATPAF2 CLASP2 TASOR2 SMG9 LMBRD1 NOL9 PLS1 SNX1 DCP1B KLC4 ZER1 KDM3B MICALL1 MGAT1 H2AC6 RABGGTB XKR9 TM9SF2 SNHG11
CISD1 OTX1 RHOH ZNF282 TMEM169 HSD17B4 CHAF1B KIZ SLC25A4 FN3KRP TMEM183BP DOP1A MIR330 ZUP1 RDX PSMA2 SEPTIN9 RBCK1 IFT172 ATXN7L2 RAB5B NDUFB9 DHX57 TIGD2 HPS5
USP43 LARS1 SNX8 SYT11 UBE3C AP1M1 FBXO11 SLC25A29 ZNF17 CA8 BCL2L12 ZFP14 NUP54 LCA5 RAD52 MTA3 MIR3143 HACD1 SLC25A30 RRAGA LIPT1 FABP5 TNNC1 WDFY2 SMIM8
FGFBP3 TIPARP-AS1 PPP1CA ANKMY2 VPS13D TCF25 CAMKMT ZNF321P DNAJC8 TMEM185A HSPA6 CAPZB PDRG1 KCTD3 DHX40 NEIL2 RAD18 CXorf38 AGBL2 MED4 GHITM SP3 TMEM191C NFIA TRIB3
SDE2 ZSWIM8 BLOC1S1-RDH5 PCNA-AS1 ELP4 SLX4 UPF1 MDM4 CFAP92 DACT3 MYORG SLC61A1 CPSF4 FAAP24 WBP2 DUSP2 SPINT1 ZNF571 XKR6 ESRP1 OST4 BASP1-AS1 DCBLD1 PDHB LOC93622
ORAI2 MIR1250 MARCHF7 C11orf52 HOXB9 CTDSP1 TGS1 GRHL2 ACVR1C UVSSA PCSK4 SACM1L ZBTB49 GRSF1 MED10 PLIN3 TMEM33 GPI PPTC7 CIB2 KCNK1 ZNF653 C21orf58 TMEM168 TEAD3
PTPA SANBR HNRNPA0 MTCH2 RPL27A POGK H3C8 EML5 AUP1 AK9 CENPW NPM3 LRRC32 CEP19 MED19 ASXL1 CXCR4 GATB TCP11L2 NQO1 SNAP47 ASH2L MMADHC RAD9A PDHX
PAQR3 PHLDB3 MAP10 AGTRAP ZNF8 FSCN1 ABCA5 SFT2D1 BLOC1S6 DDX11L2 CAPS2 CRAT USP46 RAD17 ESS2 ICAM5 ETNK1 EEF1D CYTH4 GTF2H5 FZD3 DSE PFDN4 GANC LYRM1
METTL2A GNPTG ATP1A1-AS1 CCDC163 PSMA4 LARP7 DONSON IQCN DDX20 KIAA0753 FXR2 TRIB1 NMUR1 LIMA1 SAMD4A NUCKS1 LOC100379224 PHF19 LOC100130451 GIGYF2 GRK6 AK2 EPCAM SHQ1 SLC46A1
CLDN7 NDUFB2 AP4S1 METAP1D RABIF TSPYL4 FOXJ3 HERC5 TRAF3IP2-AS1 TST IFT56 CENPS SNORD81 TENT5C DNAJC1 ICAM1 KREMEN1 GNPNAT1 DUSP28 TRAPPC1 AP5S1 VAMP8 PRKN HOOK1 SNORA13
MEX3D FCHO1 MBOAT7 CD79B LY86 ASCC3 OSBPL2 CDH24 CLN6 USP32 ALDH18A1 CDKN2C RMND1 LILRA2 METTL21A ZNF592 KMT5C ANP32E SBK1 UTP4 ZNF749 AAK1 AGAP3 AUH DNAL4
TTC9B RRP8 PSMC3IP CDC45 NICOL1 OSBPL8 FAM168A TMEM60 SLC25A39 IKZF2 C21orf91 ANKRD12 TEX2 PSRC1 ITGB1 TOE1 YWHAQ RPL23 SUN2 ITGA1 TUBA4B HOXC6 LOC646862 LSM11 MBD6
UTP18 CLEC16A COP1 POFUT3 TRUB1 STK36 SLC38A7 GPBP1L1 WDR41 WASL DDX19A SNORD47 CEP170 RC3H2 UQCC2 GALNT3 HYCC2 CTRL MCOLN2 CAPZA2 FSD1L PDS5B CFAP263 COPS8 FBXW9
ALKBH8 OTUD4 FAM220A PPP1R2 MIR611 PEX5L STRBP USP30 ALKBH4 ALKBH2 ADI1 CDCA5 RILPL2 GOLM2 SUGCT NOTCH1 HSPA4 ZDHHC7 KCNH1 PXK ADRM1 SECISBP2L ZC3H10 AGPAT5 RSL1D1
TOR1A KIF16B DEMA1 ATIC SNX10 SDR42E1 ZNF582 GFI1 APOBEC3F INVS COG2 TUBE1 IRAK4 LRTOMT ZNF789 MICOS10 STX7 IMPA2 ASL ZSCAN16 SLC25A38 MIEN1 TMCO1 SLFN5 STK4
ARID2 BCL2L14 HGFAC DYNC2H1 HMMR ABHD14B MYB VASP TCIRG1 CCDC88A MARCHF6 PPP1R7 ABHD15 ZNF33A EXOC3L4 MIR4434 ZC3H4 LASP1 CSTF1 RNF151 POGLUT1 MARVELD3 DNAJB2 ANKRD11 TPMT
MOV10 SRMS SLC22A23 STX16-NPEPL1 CSF1 FBXO45 PKN2 EAF2 RETSAT PYGO2 NCAPG2 FRMD6-AS1 TMEM64 SMYD4 NAA30 ENTREP3 SLTM DDIAS FEM1B ZNF491 NAIF1 SLC39A6 AASDHPPT ZNF839 TMEM11
KLHL21 CCDC124 DHX58 ZNF467 NXT1 ZCRB1 MICU2 TK1 DNAAF19 COA5 ZNF280D MRPL36 DHX30 OSTF1 SLC35A5 PIGG REXO1 LMF2 LRRC26 YPEL1 ZC3H12D FBXO38 ARAP1 SEMA7A POC1B-GALNT4
SETD5 NDFIP2 MYL12B ATF2 FAM24B-CUZD1 IRF2BP1 RIOX1 NXF1 SNUPN ID3 INTS15 PINX1 PPIF ODR4 SPAG8 CHURC1 RPL39L NHSL3 WBP1L PPP3CB CHRNB2 SMPD4 MIR3649 MYO6 SCRN2
FKBP14 UBE2T SEC14L1 WNT5A KDM2B SETDB1 ARB2A IL17RA CDC50B PIGF ZNF276 RBBP5 IPPK PRR19 PNPLA7 BID EPRS1 H2BC11 SNORD1C TNFSF9 MIR3687-1 CD47 FBXO21 ZNF622 APH1B
MISO1 DCAF15 CIC SINHCAF SPTAN1 PPIA MIR3613 CYP1B1 FBXW5 SAYSD1 TMEM129 FOXO1 VAMP1 ABCG4 BCAT2 TRIM65 SAE1 ZSCAN9 ITGB4 CARD19 CCL1 ZNF223 FAM86EP SLF2 CERS5
ZNF385A LOC100630918 ACAP1 INSM1 DAG1 P4HB METRNL LETM2 AP1G2 CNN2 ASB7 KIFBP LCMT1 CRY2 WDR27 HDAC5 ATP6V0E2 RGS6 DNAJC2 TMEM87A ZNF250 NECAP1 AIFM3 EME1 C15orf40
SON ATP6V0A2 MST1 ZNF283 ABHD2 CYCS FZR1 TERT KHK ZNF425 ARSK SERTAD3 ORC3 TRAPPC2 SDC1 ZNF18 ZNF775 TFR2 MANBA LOC286367 LOC100506801 ZFYVE28 SKAP2 CCT5 CENPU
POMP SLCO4C1 TP53INP1 ATXN10 MNT FBXW8 MFSD6L SLC25A24 GLYCTK GMDS TOMM40 NDUFA12 MIR3689B DDAH2 PLA2G2E EPHA1 TANGO6 TRIM23 MELTF-AS1 MESD CFAP276 BRMS1L PDCD10 SNORD2 IL23A
TPK1 TLCD4-RWDD3 SLC39A14 ZSCAN23 ATG5 PHAX SPC25 TALDO1 CRKL TERF1 ZNF524 USP48 PCID2 NUP107 C1orf50 IQGAP2 DDX3X PUSL1 RPL15 PIDD1 ERMP1 SEPHS2 PPP2R1A VPS35L ZNF692
UGGT2 LYRM7 JOSD2 SOCS1 ZNF333 DAPP1 MACROH2A1 IGFALS PRDM15 SLC18B1 PPAN-P2RY11 TRAPPC10 THUMPD3 POLR1C CHD4 NUP37 ALAD SLC33A2 PPHLN1 PCLO ASCC1 ZNF324B ERCC2 LINC01465 PAAF1
DYRK1A TMTC3 H4C13 TRAK2 GORASP2 NEMP2 HDAC6 CPTP ADORA2A GTF3C5 IFIH1 LIMD2 B3GAT2 ZDHHC12 DTX3L FAM149B1 LIMK2 ITPR1 ZNF678 SLX4IP EMC3 CCDC167 NCOR1 ENDOD1 KLF5
SNRPA PKMYT1 KIAA0319 HACD2 DDX12P PSME3 MBTPS2 BTBD3 RBM34 PSEN2 HSPD1 USPL1 PFKM ELAPOR2 CEP57 KLHL10 FDXR HTT RPL34 PRR12 WASHC3 GTF2A2 MRS2 TNFSF13B PARP12
FRS3 MCRIP1 TIGD7 FBXO31 RMRP RASSF3 THAP7-AS1 H4C4 SUGP2 ADD1 IGF2BP3 ZFAND6 MAP4K3 TNFSF14 LINC00160 ERCC1 NMT2 DBNDD1 CD2BP2 TCEA2 NUDCD3 MAP2K1 KIF22 SREK1IP1 GSDMD
ZNF182 INTS1 MIR659 MFNG TMEM94 SMARCD2 MYCL EIPR1 MANF OTULINL SYNJ2BP OSTM1 ERCC5 RPPH1 TMEM68 NEK4 KMT2E THAP5 TRAPPC5 SUZ12P1 HAUS2 NOL10 TCAF1 PPP2R2A PGAM5
DEGS1 CCNI2 TMOD1 LNPK LHPP RPS27L DCUN1D3 CFI DUSP3 FBXL21P PARS2 PTP4A2 SEMA4B H2BC26 CENPBD1P MED23 ZNF264 GMPPB SNHG7 CDC42EP4 UNC45A TMEM256 GNG7 DDX18 RSPH9
TRMT13 WNT10B CSRP1 KIF2A MAFG-AS1 ABCB9 NKTR TUBB4B ELMO2 NRDC SLC22A31 NCAPH2 LRRC8D SNX17 ARL6IP5 SLC12A8 BEND4 ALG10 SLC39A5 NFKBIA MCM6 KSR1 MYO15B TNFRSF11A PTGFRN
ACTB MTDH ATP6V0C NSD1 BRI3 MTMR2 LOC100131347 MRPS9 MCU MAP3K13 ICAM2 BEX5 WDR54 RAB42 ORC4 BIVM GADD45A POLG2 HNRNPF MAP3K9 MYH9 ATP2C2 VPS4A SNRNP25 URB2
ITGA2 DENND6A TMEM165 AEN ZNF146 ZDHHC3 TDP2 FBXL17 ZNF788P LOC100507557 RMI1 ISCA1 KLHDC7B KCTD5 VIRMA CRACR2A IRAG1-AS1 ALYREF BCAS2 LOC339874 SMPD2 ZNF398 ZNF195 CNOT7 ALDH1A1
SLC2A8 KIF21A GRK1 MORC2-AS1 ZNF664 ZNF664-FAM101A U2AF1 COXFA4L2 CCNI TBC1D14 FRMPD1 MIR760 ZDHHC8 PCNX2 ATF4 NTRK2 PNKD LOC100190940 FLT3 FGF17 CAMKK2 RNASE4 G3BP2 HACE1 HEMK2 PTCD3
ATRAID LOC400927 SIAH2 CCAR1 THUMPD1 TRIB2 MAD1L1 RIPK4 DDN HENMT1 IMMT SREBF2 UQCRC2 CAMK4 JAG1 SYNRG POLR2D WDFY1 PRKRA KCNC3 JUN ATP6V0B BUB3 PSMD7 ST3GAL5
ZNF586 FNTB MRPL37 C19orf25 MIR661 SFR1 H3C3 LOC100128164 DNAJB1 MICAL3 BATF3 RLBP1 ZC2HC1C ATG4C PLEKHJ1 LOC100131564 LOC100128682 LIPA FAM215A XPA LOC729966 CD58 ATPSCKMT LINC00324 C7orf25
RPL37 LPAR5 PIGL ZSCAN29 ARL2BP WDR74 RPS26 GPR137C BCKDK KLF13 IFT88 PIK3AP1 ENO2 ARID4B SNHG20 ARF6 SAP30L MIX23 SAMHD1 SMAD3 SLC35B4 CXXC5 SPATC1 FLJ13224 TLL2
MIR1282 ARL1 WARS2 ATF6 PSMB8 MIR567 RPIA LNP1 NIPSNAP1 DCAF1 TIMM9 PNPT1 GPHRB CTSZ CDIPT PRR15L JARID2 CFAP20 ENTPD8 SIKE1 ZNF48 TMEM79 FAN1 STX1A RPS21
HECTD3 GLTP TROAP BIRC3 PSMB10 CCDC6 THOP1 MYCBP2 MRPL30 CYFIP2 GNPTAB CENPV TTC21A RAC1 GGCX CACNB3 FCHSD2 VPS35 NCBP2 ETAA1 MRFAP1 UBE2F PPRC1 LYST KYAT1
SF3A2 FERMT3 TARBP1 APOO CUL7 ARHGAP1 SDF4 LOC728613 RDH10 ICAM4 SARS1 TIGD1 SLC68A1 PRSS12 CHRM1 SNX16 NKIRAS1 H3-3B MBNL1 PIR OCIAD2 CYTH3 TSC22D2 C5orf24 OXSR1
ARL16 GCH1 AKIRIN2 LSM14B AACS VMA22 DCTN5 MGMT TCP1 HSCB PGAP6 SMAD7 ZNF350 CTNS CYB5R5 ERCC3 TMX2-CTNND1 FRYL SNORA80B CORO1C POLR2C NR4A3 ATP6V1F ARHGEF17 MIDN
PAPSS1 COX6A1 OR2F1 EAPP DOLK TRIR SLC2A10 SGCA MIR4469 ELF3 ADAM22 WDR26 ATG9A LY6E SEPT5-GP1BB ZNF266 AKR1A1 COASY HECTD1 ZNF219 KARS1 KIAA0513 SYNE4 MYL12A UBAP1
RPS6KA6 THOC6 SMARCC2 GRK5 VMO1 SRRM1 UBL5 CERS4 DCLK2 LINC01600 PIGP RAVER1 COX4I1 NANP ZC3H6 TMEM62 MAK MDH1 OVOL1 IER5 TNIP2 BCKDHB ANKH OTUD7B CD99P1
AKAP11 POLR3B CRTC3 FAM161A ENO1-AS1 ZNF354B FBXL2 WHAMM FBXL3 ERAP1 KCNA2 ABI1 SLIRP-OT1 VPS9D1 FAM174B AKIRIN1 RBM28 CHMP2B CLDN12 MRPL9 PELP1 DNMT1 HOXC5 ITPK1 NSUN2
DDX11 VWA5B2 CFAP69 INTS10 NCF2 UCHL3 AKT1S1 SEPTIN6 TMEM41B EDEM2 SPAG1 POU2F3 SRCAP EFHD1 ZNF212 ZRSR2 THAP6 RPTOR PMM2 MAVS RTN4 RNF168 MARCHF9 LAGE3 MACIR
IRAK1BP1 LOC257396 MAML2 INPP5K TTC7A GALNT16 ZCCHC8 CBLL1 NPC2 BANF1 ZNF815P PCCA COIL SMUG1 BRF2 MRPL57 MIR4651 ACAD11 SLC38A12 FAU MTA2 MTHFSD PARL DDIT3 WNT7B
C8orf82 EIF2AK3 PPFIA1 CENPS-CORT NR1D2 NAXD GCN1 LOC730101 KCNAB2 FLVCR1-DT SPATA32 TAX1BP1 MAGI3 MLLT6 NXNL2 MBTD1 CFAP298 ZNF396 SUZ12 SLC6A9 POLR1E VAV3 SWI5 GLIPR1L1 TYW5
PKD2L2 NARS1 FBXW11 CD274 PRTFDC1 CD63 SLC35A1 NFKB1 CNIH2 TBP SH2B1 DLG1 RPL21P28 CEP78 DCDC1 SLC25A25 MRPL24 TJP2 ARPC4-TTLL3 LOC100499489 DEF6 C2orf76 RFK BICRA PARP6
RHOT2 ESAM CD37 SLC29A4 CORO6 SLC20A2 SEC23IP UCK2 TRAPPC12 RTCA PPP1R37 ADAM8 ZNF174 BARHL1 DDX23 CDH15 ANG H1-4 AP3B2 TMEM9B OPTN ACP1 NOCT USP33 CCL5
MTNAP1 ZFHX2 SNAPC2 NME3 H2AC16 ZKSCAN5 ZNF57 SLC39A11 ZDHHC2 TXNL4B MSMO1 PMF1-BGLAP ZBTB8B SNRNP70 FBRSL1 SELENOT HTATIP2 MGST3 STIMATE-MUSTN1 MAZ CPNE7 CIB1 ZFYVE9 PET100 FAM89A
DGKA PHOSPHO2 S1PR4 TEN1 TIMM8A SEC63 LRRC34 POLR2H AK8 ELOVL7 COBLL1 KREMEN2 LRRC8C MED18 USF2 DDX50 KRT19 PCED1A PWWP2A H2BC17 FASTKD4 DEDD AGO1 ATP5ME COX19
CHAC2 ZNF697 SPAG5-AS1 BAX SNORD54 ACAA2 EOGT PKP4 CARHSP1 RGS10 PUF60 CCDC69 HDAC4 EMB DIS3L MRPL19 ZNF287 CITED4 HSD17B7 ADAT2
